# sarcoplasmic reticulum

Organism: Homo sapiens
Source: miEAA, miRPathDB GO Cellular component mature

microRNAs (7):
hsa-miR-1-3p, hsa-miR-1914-3p, hsa-miR-5194, hsa-miR-6738-5p, hsa-miR-6825-5p, hsa-miR-6850-3p, hsa-miR-6889-5p
